Phenotype: nucleus mislocalized to cell cortex during nitrogen starvation
Species: Schizosaccharomyces pombe
Database: PomBase single-locus phenotype annotations
Description: A physical cellular phenotype in which a cell has a nucleus in an abnormal location at the cell cortex when the cell is subject to nitrogen starvation. The normal location is at the midpoint of the long axis of the cell.
Identifier: FYPO:0002802
Synonyms: nuclear displacement to cell cortex during nitrogen starvation; nucleus displaced to cell cortex during nitrogen starvation; nucleus mislocalised to cell cortex during nitrogen starvation; nucleus mislocalized to cell cortex during nitrogen depletion; nucleus mislocalized to cell cortex during nitrogen deprivation
Parent terms: is a mislocalized nucleus

Genes whose perturbation gives this phenotype (2):
- atg11 (autophagy associated protein kinase regulator Atg11): atg11delta (deletion, microscopy) PMID:11270572
- isp6 (vacuolar serine protease Isp6): isp6delta (deletion, microscopy) PMID:16550352
